# SGSM2 (small G protein signaling modulator 2)

Organism: Homo sapiens
Source: ChEA3 tissue library, osteoblast
Content: genes co-expressed with the factor in samples of this tissue

Co-expressed genes (300):
MAN2C1, TUBGCP6, DDX17, WDR27, STAG3, TSC2, RBM5, SEC31B, NEIL1, PHYKPL, ABCD4, GPT, P4HTM, DCAF8, SLC25A27, SPG7, PAN2, CDK5RAP3, MZF1, FCSK, LTB4R2, TTLL3, PYROXD2, AHSA2P, ZBTB48,
BBS1, AF011889.5, CREBZF, AP1G2, RABL2A, FBF1, ACAP3, RP11-574K11.31, TP53BP1, EZH1, RPL32P3, PARP6, JMJD7-PLA2G4B, ABCC5, NISCH, RBL2, STAG3L5P, THTPA, CCNL2, RP4-800G7.2, AP000347.2, BDH2, STK36, IFT140, GIGYF1,
MST1, CLSTN3, HDAC6, INTS3, NSUN5P1, HDAC10, NXF1, SUPT7L, SH3GLB2, STAT2, PNISR, PKD1P1, LTB4R, RSRP1, ADAMTS13, STAG3L2, PLA2G6, D2HGDH, CHKB, CROCC, MMP25, RECQL5, DNAH1, TMEM63A, WASH5P,
CALCOCO1, YJEFN3, TMEM198B, ZNF276, HSF4, EDA2R, CSAD, CUL9, PCMTD2, ASIC3, RP11-949J7.8, ELMOD3, HECTD4, PILRB, DHX35, UBA7, RNPC3, CRY2, SRSF5, APBB3, CH17-472G23.4, CICP14, ZNF767P, LCAT, OGT,
FAM193B, L3MBTL1, RHBDL1, LENG8, RBM33, RP5-966M1.6, TEPSIN, ACAD11, MICALL2, CYP2D6, PBXIP1, BBS2, STK11IP, IDUA, RP11-5A19.5, SPATA18, STIMATE-MUSTN1, KHNYN, TUBG2, TTC14, NEK9, SPATA20, GBA2, ARMH1, FHIP1B,
TAFAZZIN, PLXNB2, ZNF224, ANGEL1, EME2, ADAM17, ZNF251, BTBD19, CCDC78, SPAG8, OSBPL7, TNS2, POGZ, PKD1P6, CD27, CDAN1, RGL4, TMEM80, DNHD1, ANKZF1, UBAP1L, DTX3, LMBR1L, HP1BP3, KAT2A,
CTC1, WDR59, AMT, MBTPS1, GALT, SNRNP70, PRPF40B, LUC7L, SLC23A3, CLK2, TBC1D10C, RP11-958N24.1, MTMR11, CRAMP1, SFSWAP, FAM229A, BAZ2A, PPOX, ATG16L2, MXRA8, MKNK1, NUMA1, IKBKB, IFFO1, TRIM22,
ZNF862, NPR2, RHOF, STAG3L3, UBR4, SRGAP2, NPEPL1, TEN1-CDK3, TP53INP1, CCNL1, COLQ, DMWD, SRRM2, VAMP1, SLC12A4, MAP3K12, POMT1, TBC1D3B, RBM6, RP11-411B6.6, SYNGAP1, CCDC57, ZNF692, DGKA, AGAP4,
USP35, EVC, ASAP3, GTF2I, ZNF514, ACCS, GSTM2, CCDC159, EP400P1, RTEL1-TNFRSF6B, WDR11, RRN3P1, SRSF6, ITIH4, PLD2, HPS4, STX16, TCN2, SLC22A5, LRRC75B, ZNF701, KAT8, IFT172, GTF2IP12, TBC1D3L,
DENND6B, NHLRC3, ERMARD, MED12, SH2B1, GTF2IP1, COQ8B, DXO, EXOC3, LAMB2, ACAD10, ZNF337, PHKA2, PLIN4, HERC2P2, PCSK4, CLIP4, SPPL2B, USP19, SLC27A3, CBFA2T2, CNNM3, ADAMTS10, PACS2, ZFTRAF1,
LRRC56, CROCCP3, WDR6, BTN3A3, ECHDC2, RABL2B, N4BP2L2, MAST3, TRIM66, ANKRD16, GGA3, AKAP8L, NPIPB4, LPAR2, ASB16, SF3B1, RP13-104F24.1, PLXNB1, TRIM52, PNPLA7, WDR73, WSB1, MAPK8IP3, PAQR6, NICN1,
TSNAXIP1, LMNTD2, GFOD3P, MTMR9LP, SMARCC2, FBXL8, NEK8, PLEKHM1P1, SPIDR, NBEAL2, NEURL4, LZTR1, IFT80, GLI4, SKIC2, WDR19, HERC2P9, ZNF76, MLLT6, LRRN4CL, STAT3, CYP39A1, CLCN6, MC1R, VPS39
